Organism: Mus musculus
Source: Gene Ontology annotations
Aspect: molecular function
Evidence codes: IBA biological aspect of ancestor; IEA electronic annotation; ISO sequence orthology; ISS sequence or structural similarity

Genes annotated directly (4):
- Clp1 (CLP1, cleavage and polyadenylation factor I subunit): enables, IEA
- N4bp2 (NEDD4 binding protein 2): enables, ISO; IEA
- Nol9 (nucleolar protein 9): enables, ISS; IEA; ISO
- Pnkp (polynucleotide kinase 3'- phosphatase): enables, IEA; ISS; IBA; ISO

GO term: ATP-dependent polydeoxyribonucleotide 5'-hydroxyl-kinase activity
Catalysis of the reaction: ATP + 5'-dephospho-DNA = ADP + 5'-phospho-DNA.
Identifier: GO:0046404
Synonyms: ATP-dependent DNA kinase activity
Parent terms: is a ATP-dependent polynucleotide 5'-hydroxyl-kinase activity
